# tunica albuginea of testis

Organism: Mus musculus
Source: Alliance of Genome Resources curated wild-type expression
Aspect: anatomical structure

Genes expressed here (18):
- A130040M12Rik (RIKEN cDNA A130040M12 gene): (TS24, RNA in situ)
- Acta2 (actin alpha 2, smooth muscle, aorta): (TS24, immunohistochemistry) PMID:35317954; (TS27, immunohistochemistry) PMID:35317954
- Atxn3 (ataxin 3): (TS28, immunohistochemistry) PMID:15233999
- Bnc1 (basonuclin zinc finger protein 1): (TS27, immunohistochemistry) PMID:26923665
- Col6a1 (collagen, type VI, alpha 1): (TS24, RNA in situ)
- Col6a2 (collagen, type VI, alpha 2): (TS24, RNA in situ)
- Emilin3 (elastin microfibril interfacer 3): (TS28, immunohistochemistry) PMID:22334695
- Exoc3l2 (exocyst complex component 3-like 2): (TS24, RNA in situ)
- Fn1 (fibronectin 1): (TS24, immunohistochemistry) PMID:8937746
- Gja1 (gap junction protein, alpha 1): (TS26, immunohistochemistry) PMID:12435353
- Gpat2 (glycerol-3-phosphate acyltransferase 2, mitochondrial): (TS24, RNA in situ)
- Hgf (hepatocyte growth factor): (TS26, immunohistochemistry) PMID:17170214
- Hmgn2 (high mobility group nucleosomal binding domain 2): (TS25, RNA in situ) PMID:9727833
- Hoxa3 (homeobox A3): (TS24, RNA in situ)
- Hoxc8 (homeobox C8): (TS24, RNA in situ)
- Hspg2 (perlecan (heparan sulfate proteoglycan 2)): (TS28, immunohistochemistry) PMID:9337134
- Rarres2 (retinoic acid receptor responder (tazarotene induced) 2): (TS24, RNA in situ)
- Tmcc3 (transmembrane and coiled coil domains 3): (TS24, RNA in situ)

Identifier: EMAPA:19289
Parent terms: part of testis
